Organism: Homo sapiens
Source: Harmonizome dataset DISEASES Experimental Gene-Disease Association Evidence Scores
Set type: disease
Association: gene-disease associations by integrating evidence from experimental studies
Measurement: genetic association by data aggregation from genome-wide association and other genetic association studies

Genes (38):
- HLA-C (major histocompatibility complex, class I, C)
- UBLCP1 (ubiquitin like domain containing CTD phosphatase 1)
- MICB (MHC class I polypeptide-related sequence B)
- IL12B (interleukin 12B)
- ANXA6 (annexin A6)
- REV3L (REV3 like, DNA directed polymerase zeta catalytic subunit)
- TRAF3IP2 (TRAF3 interacting protein 2)
- IL13 (interleukin 13)
- KCNH7 (potassium voltage-gated channel subfamily H member 7)
- PSMA6 (proteasome 20S subunit alpha 6)
- CAST (calpastatin)
- ERAP1 (endoplasmic reticulum aminopeptidase 1)
- TYK2 (tyrosine kinase 2)
- NOS2 (nitric oxide synthase 2)
- LCE3C (late cornified envelope 3C)
- FBXL19 (F-box and leucine rich repeat protein 19)
- STAT2 (signal transducer and activator of transcription 2)
- HLA-B (major histocompatibility complex, class I, B)
- LCE3A (late cornified envelope 3A)
- SPATA2 (spermatogenesis associated 2)
- PUS10 (pseudouridine synthase 10)
- PRORP (protein only RNase P catalytic subunit)
- IL23R (interleukin 23 receptor)
- IFNLR1 (interferon lambda receptor 1)
- FAM27E5 (family with sequence similarity E5)
- REL (REL proto-oncogene, NF-kB subunit)
- TNFAIP3 (TNF alpha induced protein 3)
- RPS26 (ribosomal protein S26)
- PRKRIP1 (PRKR interacting protein 1)
- DYTN (dystrotelin)
- NKX2-6 (NK2 homeobox 6)
- STK32A (serine/threonine kinase 32A)
- RNF114 (ring finger protein 114)
- COG6 (component of oligomeric golgi complex 6)
- OAF (out at first homolog)
- RGS6 (regulator of G protein signaling 6)
- TSC1 (TSC complex subunit 1)
- BCL7C (BAF chromatin remodeling complex subunit BCL7C)

Gene set: psoriasis
A common genetically determined, chronic, inflammatory skin disease characterized by rounded erythematous, dry, scaling patches. The lesions have a predilection for nails, scalp, genitalia, extensor surfaces, and the lumbosacral region. Accelerated epidermopoiesis is considered to be the fundamental pathologic feature in psoriasis. (Experimental Factor Ontology, EFO_0000676)
